Structure: mandibular neural crest
Species: Danio rerio
Database: Alliance of Genome Resources curated wild-type expression
Description: Cranial neural crest that migrates into the mandibular arch.
Identifier: ZFA:0007064
Parent terms: is a cranial neural crest; part of neural crest hindbrain
Aspect: zebrafish anatomy

Genes expressed here (2):
- crestin (crestin): (Segmentation:14-19 somites, RNA in situ) PMID:12538519
- dlx2a (distal-less homeobox 2a): (Segmentation:14-19 somites, RNA in situ) PMID:12538519
